rDNA binding (GO:0000182)
Mus musculus, miEAA, GO Annotations indirect mature

microRNAs (21):
- mmu-miR-466j
- mmu-miR-3102-5p
- mmu-miR-466m-5p
- mmu-miR-323-5p
- mmu-miR-181c-5p
- mmu-miR-466h-5p
- mmu-miR-466f
- mmu-miR-181a-5p
- mmu-miR-181b-5p
- mmu-miR-466k
- mmu-miR-669m-5p
- mmu-miR-466i-5p
- mmu-miR-466n-5p
- mmu-miR-203-3p
- mmu-miR-466l-5p
- mmu-miR-875-3p
- mmu-miR-15a-5p
- mmu-miR-466q
- mmu-miR-466d-5p
- mmu-miR-181d-5p
- mmu-miR-692
